Gene list: PMC3092098__F1
Species: Homo sapiens
Database: Harmonizome dataset PFOCR Pathway Figure Associations 2024
Description: The genes and pathways associated with Crohn's disease pathogenesis (Pathway Figure Optical Character Recognition, )
Study: PMC3092098
Link: https://pfocr.wikipathways.org/figures/PMC3092098__F1.html
Set type: pathway
Association: protein-pathway associations extracted from figures in published literature
Measurement: association by literature curation

Genes (12):
- MUC19 (mucin 19, oligomeric (gene/pseudogene))
- CARD9 (caspase recruitment domain family member 9)
- ICAM3 (intercellular adhesion molecule 3)
- TGFA (transforming growth factor alpha)
- REL (REL proto-oncogene, NF-kB subunit)
- IRGM (immunity related GTPase M)
- TAGAP (T cell activation RhoGTPase activating protein)
- CCL20 (C-C motif chemokine ligand 20)
- ICOSLG (inducible T cell costimulator ligand)
- ICOS (inducible T cell costimulator)
- IL2RA (interleukin 2 receptor subunit alpha)
- ICAM1 (intercellular adhesion molecule 1)
